Organism: Candida tropicalis MYA-3404
Source: Gene Ontology annotations
Aspect: biological process
Evidence codes: IEA electronic annotation

Genes annotated directly: acts upstream of or within, IEA (5):
CTRG_01873, CTRG_02083, CTRG_03713, CTRG_03255, CTRG_05367

GO term: regulation of mitochondrial translation
Any process that modulates the frequency, rate or extent of the chemical reactions and pathways resulting in the formation of proteins by the translation of mRNA in a mitochondrion.
Identifier: GO:0070129
Synonyms: regulation of mitochondrial protein anabolism; regulation of mitochondrial protein biosynthesis; regulation of mitochondrial protein formation; regulation of mitochondrial protein synthesis
Parent terms: is a regulation of translation; is a regulation of mitochondrial gene expression
Regulates: regulates mitochondrial translation
